# NONHSAG035915

Organism: Homo sapiens
Source: miEAA, NPInter mature

microRNAs (4):
hsa-miR-196b-3p, hsa-miR-486-3p, hsa-miR-5688, hsa-miR-6835-3p
